Organism: Drosophila melanogaster
Source: GTRD 18.06 (part 2 of 2)
Method: at least one ChIP-seq meta-cluster of the factor in the promoter, -1000 to +100 bp from the transcription start site

Bound genes, continued:
fipi, Rsbp15, Tnks, CG17472, CG42718, RasGAP1, CG7386, lncRNA:CR43969, mid, CG10431, elB, tRNA:Asn-GTT-1-8, lncRNA:CR45248, asun, Atet, CG17977, CG3349, ens, hbt, Naglu, AP-1sigma, lncRNA:CR45916, chrb, olf186-M, eIF3l,
CG5068, Rip11, Egfrap, asRNA:CR44962, Rop, CG3163, CG8679, CG2656, mus201, CG10333, Gld, tapas, mir-4985, Mmp1, Tmem43, lncRNA:CR44966, phr6-4, Prosbeta6, CG32971, mir-4977, Fdx2, Uhg2, CG31675, Idh3b, CG10444,
CG5521, Elp1, CG11779, sw, csw, Nup50, CG14545, Pdss2, lili, bi, snoRNA:CD-24, a, CG30109, snoRNA:Psi28S-2622, CG15923, Larp4B, Surf6, jbug, Pgd, IKKepsilon, Ku80, daw, lncRNA:CR44295, lncRNA:CR43126, CG4743,
Tpr2, mars, app, Cad96Cb, Hecw, Tab2, lncRNA:CR44726, Vdup1, rho-6, CG46309, Tango4, alt, cana, Sk2, FBgn0037645, lncRNA:CR46229, Col4a1, mir-966, Ist1, UQCR-Q, Adsl, Syx13, eIF1, RpS15Ab, Patronin,
CG7997, CG34133, ksh, CG3246, Taf11, Antp, ABCB7, Fad2, SCOT, ara, CG3638, ine, Sam-S, Pgant6, ppk25, Dhpr, CG9416, CG8010, Gyc76C, lncRNA:CR45994, Kebab, PK2-R2, CR46152, egg, tRNA:Asn-GTT-1-2,
CG14721, Corin, CG8671, su(Hw), CG3823, Syb, pdgy, mir-4974, RpS7, Droj2, HDAC3, CG42269, Mcad, LpR1, Vps45, CG6329, Nadk2, Taf6, CG34125, CG44008, crc, fog, Gyc32E, CR42490, CG3740,
CG3919, Nmda1, CG45544, CG30159, CG34409, Cdc6, CG34353, Vang, mir-3641, Jhbp1, Awh, prd, CG8001, CG31522, Parg, Sema5c, bys, lncRNA:CR42719, atos, rtet, CG1146, eEF5, Est-6, eIF6, CG12159,
Pus7, lncRNA:CR46214, pain, neo, bc10, lncRNA:CR44764, CG13310, Os-C, side-V, lap, tea, CG18641, smash, lncRNA:CR46258, Rtel1, spi, CG9302, pasi2, Bet3, CycB, dysf, Dcp-1, anchor, CG14269, mino,
CG4294, tbrd-3, BCAS2, CG43335, Syn2, Sema1a, FBgn0050497, CkIalpha, snoRNA:lola-d, Cdc14, Nedd8, asRNA:CR45789, CG5196, lncRNA:CR45355, slx1, CG42747, Dlc90F, Vha13, spel1, tws, Def, CG2519, CG34021, Scr, CAH3,
LSm7, IntS6, bsh, RpLP0, CG10336, asRNA:CR44367, cact, snoRNA:Me18S-C1968, OXA1L, Nmnat, RnpS1, GstD1, lncRNA:CR45956, SMC1, FBgn0053199, snoRNA:Psi28S-1135c, LManII, RAF2, mir-986, msi, CG13810, Jheh2, FBgn0032906, CG43845, CG14851,
lectin-37Db, snRNA:U5:63BC, CG43293, CR46178, Irk1, hyx, snoRNA:Me28S-G980, gce, CG10353, Wbp2, CG10011, CG43389, bigmax, p47, CkIIbeta, Pex1, tRNA:His-GTG-2-1Psi, lncRNA:CR44715, brun, Mical, CG12643, CG32318, CG31510, tinc, tRNA:Ser-AGA-2-3,
tRNA:Arg-TCG-2-4, CG10209, CG42340, tx, FBgn0037636, lncRNA:CR44084, CG34288, Liprin-alpha, CG31368, Ser, lute, shn, Spt, Pdp1, Hydr1, CG2841, Grp170, ND-B12, l(2)34Fd, CG5569, Tsp86D, tRNA:Gly-GCC-1-6, Ccdc85, MED19, CG30344,
SerT, Saf-B, rut, CG6567, Treh, asRNA:CR45969, CG7506, Tctp, ND-ASHI, SLC5A11, E(spl)m5-HLH, lncRNA:CR45169, CG4911, snoRNA:Psi18S-1275, CG2608, CysRS, lncRNA:CR45274, CG4565, NetA, CG4455, Vha100-2, asRNA:CR45270, CG7272, drosha, Dp,
Gbs-76A, CG42671, CG13949, nac, qkr58E-1, Sdb, Pi4KIIalpha, pico, CR31958, CG31373, tal-3A, dos, Pde1c, pkaap, slow, chb, Tsc1, Rel, loaf, CG13004, CG32280, Ssu72, CG5455, Nab2, FBgn0086082,
CG3420, CG33474, mir-281-2, Sema1b, Sfp33A4, Noc2, wb, CG15861, lncRNA:CR43988, CG15877, CG15891, HisCl1, Hrb98DE, wdb, Patr-1, CG2321, CG8613, snoRNA:Psi28S-3327a, lncRNA:CR32368, mir-4986, Mnt, CR43142, retn, yellow-e, Scsalpha1,
CG8321, capu, CG8079, Ets96B, bchs, eIF3j, Uhg8, tRNA:Tyr-GTA-1-7, Edc3, CR15821, E(z), FBgn0261353, CG12078, Axn, Ddc, Max, tRNA:Leu-AAG-1-3, Rilpl, CG44249, sesB, lncRNA:CR43130, CG13625, Hmgcr, CG31224, CG14795,
Cyp6d5, eag, armi, eEF1gamma, zfh2, FBgn0033075, tRNA:Gly-GCC-1-9, lncRNA:CR31044, gkt, BRWD3, KP78b, CG7182, lncRNA:CR45640, lncRNA:CR44918, Hacd2, Ada, Sox15, mthl9, Dhc64C, dpa, Wsck, ERp44, opa, Sfp24F, RanBPM,
Targ2, Rpn6, chic, psidin, Usp16-45, lncRNA:CR44760, PNPase, fkh, Pdcd4, pelo, CG1371, CSN8, CG43116, Ugt316A1, RpL6, inv, CG43163, RabX1, mir-983-2, IPIP, CR44383, nemy, frj, asRNA:CR45189, CG1910,
Pif1B, Polr3D, mir-275, CG4020, D, CG2991, ap, cbt, Abcd3, CG5346, Prosbeta5, Bin1, CG11899, Srp72, Sirt4, CG4853, CG17721, Dg, lncRNA:CR44842, BTBD9, trol, robls54B, jvl, tRNA:Cys-GCA-3-1, Sf3b1,
CG14257, sta, Hsc70-5, CG13630, ReepB, CG11638, Cipc, zuc, Nup214, Pits, CG6470, lncRNA:CR44331, mEFTs, tou, Dyrk2, lncRNA:CR44363, CG7227, CG17660, CG2059, lin-52, Tdg, FBgn0260388, AQP, RecQ4, Pli,
Wdr62, RpS3, Osi3, bs, cuff, idc, Gug, Act5C, Su(var)3-3, Mettl3, GstD3, CG14933, CG9967, Mtmr6, CG14566, CG5902, Rab5, Pgant4, BthD, Pvf1, ppk13, crim, FBgn0001981, Svil, rgr,
DAAM, drm, CG11961, IP3K1, Alg3, CG13220, DUBAI, CG8399, CG10337, nop5, jar, RhoGAP92B, Clc, CG3548, Cdc42, chas, yki, Cht5, jumu, CG32473, AkhR, CG14932, kmr, LBR, Rtnl1,
asRNA:CR46055, SpdS, clu, beat-Ic, Adh, 14-3-3zeta, Nedd4, CG9084, CG14200, VepD, Spn28B, CG5793, Plp, tRNA:Pro-AGG-1-1, rg, grh, CG9775, Sobp, Vha68-2, CG17786, Cdk5alpha, CG5003, Usp1, Atg16, Clbn,
gdl, MYPT-75D, ix, Mkk4, tRNA:Gly-GCC-1-7, Lk6, lncRNA:CR44524, Egm, hdm, ZnT77C, CG1662, Usp10, Keap1, CG10311, HSPC300, Dronc, CG15120, CG33230, uzip, CG30015, CAP, obst-B, CG6724, snoRNA:Or-aca5, CG12851,
CG4949, abo, CG2211, kraken, lncRNA:CR44126, Dlic, Vrp1, Rcd5, CG2993, CG14995, SCaMC, NUCB1, snoRNA:Psi28S-3342, CG12268, Tob, Grx1, Shrm, PIG-V, fs(2)ltoPP43, CG13365, CG7049, Edem2, Set, Arms, Eip93F,
lncRNA:CR44078, angel, CG4461, CG42306, mir-3645, smid, CG13282, MrgBP, CG31705, aru, tRNA:Ala-TGC-1-1, Or9a, wdn, CrebB, RpS6, wgn, dmrt93B, tal-AA, dock, CG42663, tRNA:Trp-CCA-2-2, cib, Fife, lncRNA:CR44589, CG17841,
lncRNA:CR30009, mRpL11, CG14440, RNaseZ, bdg, RhoGAP15B, Sesn, su(w[a]), snoRNA:lola-a, CR43080, TwdlU, RpL15, CG32812, Fur1, spd-2, snoRNA:Psi28S-1175c, Prx5, Hyls1, Sfp33A2, trn, Mcm2, U4-U6-60K, FBgn0263039, myd, Hsp60A,
RpL27A, CG2765, FBgn0035707, drl, heph, asRNA:CR46262, Atx2, CG30377, pns, lncRNA:CR46036, Actn, wkd, Calr, lncRNA:CR45364, emb, CG10283, CG3434, Vps16A, garz, Myd88, ttk, CG31759, CG9743, Dyb, Spn88Eb,
Poxm, CG10019, CG9393, tej, superdeath, CG3556, lncRNA:CR43459, CG13917, nebu, CG10435, Spn88Ea, CG8067, lncRNA:CR44092, Prx2, Vps20, sra, Lerp, mri, lncRNA:CR46196, FBgn0038341, CG31516, gish, nord, awd, tRNA:Asp-GTC-1-4,
CG31869, Tis11, snRNA:LU, trh, asRNA:CR44703, CG5697, lncRNA:CR45404, sncRNA:158, tty, Dys, Ankrd49, PNUTS, CG45263, for, eIF3a, Atg5, CG6287, gro, APP-BP1, tRNA:Thr-AGT-1-4, Klp64D, RPA1, Npc1a, ND-B18, St2,
E2f1, Lmpt, CG2617, Ric, CG11714, CG13151, tRNA:Ala-AGC-2-8, Gr97a, faf, Grip, kst, nopo, Galphao, CG5004, CG14053, Reg-5, Pmvk, CG11007, Psf3, CG11791, asRNA:CR45925, sona, CG10286, Cad96Ca, FBgn0265434,
lncRNA:CR44973, Pbp49, Ada2b, CG13392, a6, snoRNA:CG43051-a, CG3625, Exo84, insc, CG5535, Fas3, CG2889, Hph, GstD4, CG16717, snoRNA:Psi28S-2626, Dp1, bcd, Tfb1, lncRNA:CR44016, CG6693, lncRNA:CR45421, beta-PheRS, Msr-110, CNBP,
GstE3, trbd, tRNA:Ala-CGC-1-1, DnaJ-1, CG11409, Lnpk, CG5001, L2HGDH, snoRNA:Psi18S-1347a, lncRNA:CR44562, slgA, CG9547, CG14411, tRNA:Met-CAT-1-2, lola, mrn, Ubqn, dgt1, CG12093, oaf, CG11360, MED27, asRNA:CR42254, nanos, Sema2a,
Mrp4, CG11030, CG44085, Fkbp59, CG15445, ctrip, Vlet, kcc, CG9782, wake, CG12289, CG42502, SmD3, p24-1, LysP, RpS30, olf413, Kah, ckd, nw, cher, CCKLR-17D3, CG8908, FBgn0259234, CG7970,
CG12384, Naa20A, sea, CR46150, HDAC4, CG34169, AnxB11, UQCR-11L, Orp8, CG10565, Pvf3, shrb, tmod, Rbbp5, CG7239, Ide, betaTub56D, Mob4, CG4610, drn, Tpc1, PolE4, Polr1A, loh, MED14,
asRNA:CR44982, ktub, pds5, Acsx3, ogre, ATPsynD, CG3009, Ilp8, CG10433, wcy, tRNA:Trp-CCA-2-4, Cdc7, Zw, mRpL17, lncRNA:CR45354, Atpalpha, Mks1, JhI-21, BCL7-like, dachs, CG13506, CG31223, Adck1, CG46304, CG14304,
B-H2, hyd, Dgk, TMEM216, CG17648, Der-1, CG10338, snoRNA:Me28S-A774a, nmo, eRF3, CG7326, Hsp70Ba, tRNA:Glu-CTC-3-2, CG7168, RhoGAP18B, Smurf, p38b, CG8500, boca, pix, eIF2alpha, CG31848, bnl, RhoL, E(spl)m2-BFM,
tRNA:Val-AAC-2-2, sofe, CG9875, Rrp45, Rbf, Sec24AB, CG34417, CG14642, PTPMT1, l(3)73Ah, Fas1, ArfGAP3, PolrMT, kdn, Sec13, GstO1, Rap1, Tl, lncRNA:CR44552, Gnpnat, spict, Tollo, CG15465, l(3)05822, CG4313,
Ldh, ush, Uvrag, Cpsf160, odd, tRNA:Pro-TGG-1-2, FBgn0050456, Cftr, IleRS, lncRNA:CR44945, Rho1, asRNA:CR44390, tank, Rpn8, mRpL21, GstE7, Ras64B, CG14879, Pdk, yem, side-IV, RpL18A, ft, asRNA:CR44850, Moe,
KrT95D, fng, ac, DIP-epsilon, tRNA:Leu-CAG-1-5, lncRNA:CR43431, Eb1, lncRNA:CR46056, mir-982, SmydA-3, lncRNA:CR45196, CG1764, Slik, CG6163, lncRNA:CR44868, lncRNA:CR45455, Vsp37A, PyK, Oat, asRNA:CR45804, rdo, CG7702, CG1492, lncRNA:CR44510, CG43078,
UQCR-C1, frtz, CG10508, luna, thw, FBgn0022772, Txl, slp2, scra, Lasp, Cyt-c1, Irp-1B, dpr19, asRNA:CR45891, Lcp2, lncRNA:CR45585, AnxB9, rogdi, lncRNA:CR45914, Csk, nero, CG16959, CG11658, Trim9, CG10139,
CG12942, azot, mir-9385, lncRNA:CR45234, RpS8, Sap-r, CG7296, Trl, PI31, lncRNA:CR44759, RASSF8, Ufl1, CG9503, smp-30, CG6106, CG32066, Pgant2, Pi4KIIIalpha, Spt7, tRNA:Glu-CTC-3-1, lncRNA:CR45165, snoRNA:Me28S-U2134a, Diap1, MTA1-like, CG42516,
btsz, CG9920, CG42813, dl, asRNA:CR43467, snoRNA:U3:54Ab, lncRNA:CR45668, lncRNA:CR44852, lncRNA:CR43900, if, CR33283, CG14947, Bre1, AP-2sigma, mub, tRNA:Glu-CTC-3-5, CG11069, CG13398, RhoGEF3, ReepA, Pepck1, CG13384, AstC, fd96Cb, dlp,
Eaf, CG11035, pie, out, Pmm2, lncRNA:CR45168, TTLL4A, x16, Prosalpha3, Hml, muc, tei, CG13585, CG9986, CG10055, mthl5, lncRNA:CR44216, CG11275, Arf6, sncRNA:CR43701, Bx, Membrin, obst-A, slp1, CG5292,
Toll-9, CG30484, Pef, CG42613, Krn, Hmgs, CenG1A, CG8026, cno, ps, COX4L, CG42342, tna, lncRNA:CR44191, mir-4949, Cortactin, Argk1, ocm, Tes, Arf1, CG11151, Tmem214, CG11811, btd, CG31871,
CtBP, hth, lncRNA:marge, sle, by, Mlc-c, Sbds, Lst, Cpr35B, asRNA:CR45175, Shawl, lncRNA:CR44553, Grip84, tRNA:Ala-CGC-1-3, nmd, spag, mtg, CG17233, net, CG6951, CG3534, CG31460, Naprt, EloC, FBgn0033981,
LanB2, CG32369, GlcT, CG10359, Spn77Ba, gammaTub37C, Iswi, asRNA:CR46194, CG15544, mib1, CG4957, Rbp6, tRNA:Leu-CAG-1-1, Cbp20, zfh1, Lam, tRNA:Arg-TCT-1-1, lncRNA:CR45650, CG9003, CG8003, lncRNA:CR43258, sca, Tango6, ebd1, CG32767,
Nbr, CG31626, alpha-Man-IIb, fray, grnd, CG11790, CG2865, WDR79, Cyp6a17, Prp16, twin, GLS, bdwf, CG6726, mRpL37, CG11970, lncRNA:bxd, CG8303, IFT52, ACC, mrva, Ir60e, SP1029, CG34396, Fhos,
CG3021, CG46316, Reps, snoRNA:Psi28S-3405b, Src64B, cpx, LRP1, TTLL12, zormin, CG10576, CG1850, wg, uif, Reph, Cyt-c-p, Mgat1, eIF2Bbeta, CG3726, tRNA:Lys-CTT-1-1, Nadk1b, CG3337, EMC5, Mtl, asRNA:CR43898, fabp,
saturn, CG32700, CG5199, MED31, dnc, crok, Gs1l, prel, lncRNA:CR45415, Roe1, Taldo, CG6472, drongo, FBgn0261014, Shmt, Adar, CG4975, CG15312, kug, mir-9377, His3.3B, CG5973, Cam, spas, Mtr4,
tRNA:Lys-CTT-1-12, Rb97D, geko, CG30378, Sec16, sowah, Tmtc3, Irc, CG34299, hrg, ATPsynCF6, snoRNA:Psi18S-525a, tRNA:Asn-GTT-1-3, Tango8, l(1)G0196, CG2887, jp, pcs, CG31139, CG43149, CG13377, Glys, tRNA:Ile-AAT-1-3, CG14132, HERC2,
lncRNA:CR44604, Rassf, Tango10, snoRNA:Psi18S-1347b, CBP, wun, CalpC, vg, Ace, Spase22-23, Chpf, Ppa, Su(var)2-10, zld, Set2, Blimp-1, pre-mod(mdg4)-AA, CG3071, B-H1, Dpm3, mtd, asRNA:CR43833, lncRNA:CR44829, CG8677, c12.1,
Wdfy2, CG9705, CG9300, NHP2, Fbxl7, Osbp, unc-104, snRNA:U5:35D, puml, Shc, lncRNA:CR45568, CG5151, Rap2l, Rab6, Ugalt, CG32276, AcCoAS, mam, Atxn7, BomS3, Vha36-1, Hacl, lncRNA:CR45352, BORCS6, BOD1,
E(spl)mdelta-HLH, puf, Rsf1, RpL22, gbb, CG30105, His2Av, CG42748, mol, CR33318, lncRNA:CR33963, CG6051, l(2)k10201, caps, FBgn0025683, Top3beta, CG14693, Syt14, Vha16-5, Ire1, Pop2, Srp68, Idi, Obp83g, yata,
spen, Frl, CG5611, Unr, QC, SdhC, Mgat4a, brv3, SWIP, Fkbp12, lbl, Skp2, mEFTu1, dpr2, S6KL, lncRNA:CR45310, Ssadh, CG6330, Drp1, Tep4, CG34357, CG5033, CG11825, geminin, mwh,
mRpL53, Pal1, CG3436, CG12818, CG1737, CG30466, Hmu, Ubi-p63E, Gnpat, Jarid2, Pur-alpha, Pglym78, Galphaq, lncRNA:CR44499, Top2, Acsx2, lncRNA:CR44713, GstD9, CG10631, SMC5, CG14154, Snr1, FBgn0086031, crp, lncRNA:CR45265,
CRIF, NAT1, CG5149, Prosbeta7, 14-3-3epsilon, Rpn9, FBgn0014002, Uba2, pum, Ucp4B, CG13014, asRNA:CR44989, Pfas, Tet, DCTN5-p25, CG34310, tRNA:iMet-CAT-1-1, CG9801, lncRNA:CR44677, sstn, Dora, CG11474, CG17124, CG13185, Ae2,
Nse1, FBgn0265180, yuri, Cep290, smo, lncRNA:CR44218, CG5721, Mur2B, asRNA:CR43875, CG34217, sn, CG32161, CG42260, CG13868, Nplp1, CG44569, FBgn0003888, CG14207, lncRNA:CR45639, CG8089, oc, lncRNA:CR42862, CG13921, CG18809, ND-75,
mgl, E(bx), cysu, pb, Rab14, CG6015, sick, tRNA:Pro-TGG-1-1, Orai, lncRNA:CR44486, sqh, rept, lncRNA:CR45646, pan, GstT4, CG15083, Mms19, CG5131, CG4829, lncRNA:CR44766, usp, CG33228, Tom7, mir-279, Sec23,
Polr2I, CG6656, Fer1HCH, CG7231, RpS9, Dd, asRNA:CR45126, lncRNA:CR44762, Best1, tRNA:His-GTG-1-4, CG8520, Rala, NimC3, CG3634, lncRNA:CR44855, ken, lncRNA:CR43337, asRNA:CR43865, asRNA:CR45142, CG32813, pita, CG32264, scf, PGRP-LE, CG12538,
Ir48b, pod1, CG8170, tipE, CG11601, Ipk2, Lsd-2, Myc, Noc1, CG13501, InR, Afti, CG2310, CG3894, CG4766, vig, CG30089, Trc8, snoRNA:Or-aca3, YME1L, tRNA:Ser-TGA-2-1, Ndf, yellow-g, Tep3, lncRNA:CR46110,
CG31808, CG3061, MFS3, Gp93, RpL23, CG34112, CG7376, Gp150, Ras85D, FBgn0030294, CanB2, Amun, CG7772, Arts, Hydr2, CG11052, Vap33, udd, Semp1, mRpL34, tRNA:Tyr-GTA-1-8, Agpat1, modSP, fbp, CG6961,
Syn, CG30394, CG43783, CG32091, asRNA:CR45141, CG5592, CG17141, Rgk1, asRNA:CR44995, lncRNA:CR43857, pst, hep, eIF1A, CG7627, sdk, CG7101, lncRNA:CR45014, jigr1, Thor, lncRNA:CR45187, E(Pc), Sarm, lncRNA:CR44754, snoRNA:Me28S-G3255a, asRNA:CR43466,
snu, Rpe, kek5, mir-2501, Sry-delta, egh, Su(Ste):CR42432, Dlip3, scyl, qsm, CG14074, pirk, ko, CG12880, RhoGAP19D, CG4511, Obp56i, CG4768, Cbs, emp, lncRNA:CR44714, MCPH1, MME1, CR44906, lncRNA:CR45717,
CG8547, CG1273, TwdlE, CG4098, eEF1delta, twi, lncRNA:CR44867, asRNA:CR44293, CG33155, Hnf4, NTPase, Ctns, CG17121, NC2beta, asRNA:CR43933, kay, CG34126, Gint3, CG7432, lncRNA:CR43654, rdx, CG31800, dally, CG8740, lncRNA:CR44758,
CG16854, Clic, wde, Adgf-A2, Dyro, dod, CG8155, D19A, EMC2A, numb, KP78a, Twdlbeta, Cks85A, CG15082, Tsp66E, Jhe, wbl, nclb, hng2, CG32100, tld, CG10462, FBgn0262511, lncRNA:CR44763, Prat,
CG3198, Mvb12, Pgant5, lmgB, mei-P26, TfIIEalpha, CG4174, neb, CG18301, rno, mtgo, snoRNA:Me28S-G764, CG43295, wap, tRNA:Leu-CAA-2-3, Hsp67Ba, Snap29, Alk, Lac, CASK, Ge-1, pot, Prp4k, neur, Vps36,
TwdlV, CG9932, TAF1B, Nrx-IV, asRNA:CR44114, antr, yip3, sog, Tre1, bark, vari, PGAP3, CG33332, Myo61F, Zip71B, lncRNA:CR33987, Lcp9, pll, RtGEF, tRNA:Glu-TTC-1-4, Sirup, Rep, asRNA:CR44321, CG45101, Pisd,
CG7841, dpp, CG31064, fbl, rin, CtsL4, CR33222, CR42546, Gbeta5, snoRNA:Psi28S-2648, FBgn0265191, Usp2, lncRNA:CR44498, CG4286, ICA69, CG8188, kin17, Madm, CG45218, Manf, CG9636, Cyp1, mRpL33, lilli, CG43799,
lncRNA:CR45906, rgn, lncRNA:CR45754, cindr, CG17734, Synj, mav, hoe1, Pvr, CG13551, asRNA:CR46005, Helz, CG7781, pad, CG3984, CG18507, Etfb, lncRNA:CR43719, Dgp-1, RN-tre, Strica, drk, Vha68-1, CG11883, Nup58,
PAN3, CG13001, Tm1, CkIIalpha, eIF4H1, peb, Taf7, Rack1, eIF4E1, CG2701, dve, CG31523, Rrp40, Inx2, CG42806, snRNA:U12, snoRNA:Psi28S-1135d, spirit, blw, egl, Dpit47, Rrp46, Achl, Dolk, Pop1,
AP-1gamma, CG12896, CR40801, Sws1, ftz-f1, lncRNA:CR44583, CG10479, Rab30, Obp99b, Cad74A, CG3036, vimar, tRNA:iMet-CAT-1-4, temp, CG2811, syd, CG9945, CG10026, CycA, RpS15Aa, erm, CG33672, psq, Mgat3, snoRNA:Or-CD11a,
RhoGAP100F, CG42724, CG1902, Jon99Cii, Gr5a, Psa, sced, CtsF, RhoGAPp190, RpS3A, Ilp6, CenB1A, lncRNA:CR44489, CG34347, tRNA:Trp-CCA-2-6, Gbeta13F, FBgn0027341, CR43158, CG31121, CG9812, Bx42, shv, wds, CG14657, CG11737,
cnn, CG32095, CG46306, lncRNA:CR43387, step, Lipt1, Alh, CG15356, Mmp2, Srrm1, snRNP-U1-70K, CG42240, Setd3, lncRNA:CR46204, lncRNA:CR45251, lncRNA:CR44904, Dph5, Sur-8, vvl, Cdk4, CG9921, Pdk1, Npc2a, Got1, CG11353,
Kdm2, FBgn0029082, Vav, UQCR-C2, snoRNA:gcl-a, tRNA:Ile-AAT-1-8, CG5742, CG7601, Uev1A, Bcs1, Mes2, Drep4, CG32425, miple2, Pbp95, Gmppb, Cht7, pinta, asRNA:CR44370, CG8064, Idh3a, HtrA2, CG10903, CG9849, CG10581,
CG16736, kra, Mondo, lncRNA:CR44830, Gabat, snRNA:U1:95Ca, cdm, mRpL18, CG42788, ytr, NSD, Ykt6, Gclc, CG2182, CG3635, CG9839, wek, CG31098, Debcl, tsr, roq, Ptp99A, Cyfip, CG10324, l(3)76BDm,
eRF1, TTLL5, FBgn0285962, Wdr92, nrv2, CG2224, lig, GAPcenA, CG5112, lncRNA:CR42549, MED15, l(1)G0469, PIG-Wb, CycH, Dgkepsilon, mura, CG1307, Polr2H, Mocs1, stx, lncRNA:CR45805, spz6, dsb, Tsp42Ej, fln,
Acp76A, Ref2, snoRNA:Me18S-C1096, lncRNA:CR43958, rols, lncRNA:CR45277, CG9008, CG3655, tRNA:Leu-TAA-4-1, snoRNA:Me28S-C3420a, hid, CG2258, CG1648, tRNA:Ser-TGA-1-1, Gdap2, CG6654, Snp, RpLP0-like, snoRNA:Psi18S-1854a, TfIIFbeta, cold, kek1, ova, La, tRNA:Glu-CTC-3-4,
snoRNA:Me28S-A2589a, Sos, SKIP, roh, glec, Dmtn, Dis3, fand, Drak, FBgn0259705, CG32176, CG5439, Arglu1, CG5853, Indy, chm, Rubicon, CG3552, CG7900, CG5888, CG33932, CG10904, lncRNA:CR44149, CG15141, SF2,
dnd, Toll-7, Samuel, CG13996, Cul4, swm, Karybeta3, Zip99C, Inx3, asRNA:CR45873, babo, snoRNA:nop5-x16-a, Hrb27C, CG1513, CG5273, bsk, comm2, tfc, Tbp, cv, tzn, wech, Vinc, Rpn1, CG11617,
CG17002, IFT20, LeuRS-m, CG11655, GalT1, unc-4, CG11537, CG1142, ana, sv, brm, tRNA:Ile-TAT-1-1, CG4951, snRNA:U4:39B, CG12194, tRNA:Lys-CTT-1-10, snRNA:U1:21D, CG14968, Wdr81, LpR2, CG6071, Faf2, Ssl1, Sar1, E(spl)m3-HLH,
snoRNA:Psi18S-996, osi, mus304, CG8892, Dr, drpr, lectin-28C, CG2201, CG12935, PPP4R2r, CG43102, lncRNA:CR45267, CG4984, Sap47, cdi, key, loco, Klp68D, lncRNA:CR44103, Slh, Lkb1, Skel, Mic26-27, CG12560, Chro,
lncRNA:CR45610, TAF1C-like, CG12581, ru, spg, tnc, lncRNA:CR44938, CG5805, lncRNA:CR43650, asRNA:CR46082, dimm, tRNA:Ser-GCT-1-1, mnb, f, mEFTu2, CG5180, Tret1-1, CG5276, Pop4, ebo, FER, sol, CG3226, Mettl5, Osi19,
Dh44-R2, HDAC6, lncRNA:CR44895, san, lncRNA:CR43717, CG11788, Nopp140, so, Bet1, CG14253, CG1907, CG8379, lncRNA:CR45693, Deaf1, shop, CG7724, CG7255, lncRNA:CR44831, Src42A, shg, lncRNA:CR43641, hwt, Nelf-E, CG5541, gem,
Hsc70-3, CG13284, mldr, lncRNA:CR45036, Myo31DF, dtn, Exn, Nup205, CG14949, CG4497, shd, CG45100, NANS, CG11180, CG15706, FBgn0003328, WRNexo, toe, CG42272, snoRNA:Psi18S-1295, PIG-L, tRNA:Arg-ACG-1-3, Fur2, rt, ppk,
mle, asRNA:CR45929, lncRNA:CR45938, twz, CheB38c, gcl, rdgA, Ilp4, SP1173, CG14450, CG13733, Vmat, disco, eyg, gudu, Hus1-like, plx, Ogdh, lncRNA:CR45919, tin, Vps8, tRNA:Asn-GTT-1-1, tRNA:Gly-GCC-1-5, CG43693, lncRNA:CR34335,
CR43687, Sec61beta, CG14572, CG17681, CG13484, Nle, Trpm, Adgf-A, whd, tok, Oli, lncRNA:CR44511, sgg, Axs, plum, CG9815, Nsf2, Fmr1, Dbp80, Sec61gamma, Rchy1, Mob3, Gsc, lncRNA:CR45447, meigo,
Rtf1, car, tRNA:Pro-TGG-1-4, chinmo, CG46311, TfIIA-L, kri, CG15386, lncRNA:CR45661, CG2790, Spn27A, eIF3m, CG4806, Trpgamma, snoRNA:U49:66Db, CG6685, stwl, Snx27, mbt, RhoGAP68F, CG31937, CG12984, solo, tRNA:Ser-CGA-1-4, Vps33B,
mir-9375, CG14401, Gbeta76C, Prp3, CG3631, CG12065, Sf3a1, Nap1, lncRNA:CR43642, dmpd, RpS27, asRNA:CR46093, HGTX, CG4210, CIAPIN1, sax, Cyp4e2, r-l, Ppcs, CG34457, coro, CG11755, mir-9384, bora, CG9896,
tal-2A, Rab18, RpS28a, Ncc69, CG8475, mir-4955, CG14644, Or67b, FBgn0261381, Sox14, swi2, CG10657, CG43333, dsh, Tom, Prx6a, IFT57, Pex3, Mybbp1A, lncRNA:CR44743, Mekk1, bmm, RhoBTB, mof, sncRNA:204,
Sec15, Vps60, CG13531, C3G, lncRNA:CR44526, lncRNA:CR43892, Agpat3, cnc, l(2)k09913, CG6231, CG10237, ImpE1, Lpin, Kap3, CG3626, nej, Apc, CG46314, Cyp28a5, CG1360, RpL41, Nup154, fz2, Cul1, GlnRS,
CG12236, CR46027, CG34250, MESR3, CG44006, Rab23, fj, l(3)psg2, puc, Vha55, CG17127, Cyp301a1, CG13627, Chc, CG4860, CG31075, Sply, krz, CG42486, mld, Gasp, TfIIS, Gen, CG6749, Fatp2,
bsf, PKD, mamo, CG14441, inaE, Akr1B, SCCRO3, klar, lncRNA:let7C, Dll, CG30349, MICAL-like, pre-mod(mdg4)-O, CR42548, sr, CG4596, mtsh, Cyp310a1, trem, ed, Ent1, Boot, Delta, Rlip, CG43366,
asRNA:CR44169, spz, CG18420, Roc2, dsf, lncRNA:CR44853, Pax, Syx6, lncRNA:CR44146, CG10914, hh, CG17104, Oda, CG4592, Lrr47, pbl, Rs1, Csp, CG43341, Efa6, CG13876, Ugt302C1, eIF4E6, CG1074, CG15514,
Gart, Cyp4d8, CG34134, CG15879, CG9154, RpL36A, CG15387, S6k, CG8281, CG4612, tow, D1, mab-21, Tmtc1, CG33725, CG30338, Flo1, lncRNA:CR45237, Asciz, D2hgdh, Diedel, pnut, CG12848, CG34221, Dlg5,
Alg1, CG6962, CG13737, SPoCk, CG14982, JIL-1, Glo1, mRpL55, gpp, snoRNA:Me18S-A425, CG7460, flfl, rhea, CG11200, CG6195, CG3505, CG12025, CG7720, Nufip, Bap111, Asph, Sec24CD, AGBE, CG14005, mir-983-1,
CheA29a, Hr96, CG13907, pip, Taf9, CG5065, ro, CG6398, CG9737, Ppn, lncRNA:CR44719, CG5727, CG44325, tRNA:Val-TAC-1-1, CG17328, lncRNA:CR44676, Ets98B, Bug22, Sfxn2, CG8468, RpL7A, Ttc1, sicily, NaPi-III, babos,
CG2246, siz, GILT1, cv-c, asRNA:CR43629, lncRNA:CR44366, snoRNA:Or-aca1, E(spl)m7-HLH, PCB, lncRNA:CR45681, AP-2alpha, mir-281-1, B4, RhoGAP71E, CG32137, Mct1, FBgn0038421, Abd-B, polo, CG1812, CG46315, vir-1, lncRNA:CR42755, CG43400, shtd,
GV1, mRpS16, Rcc1, CG11170, Raf, mir-984, Tsp26A, CG14829, Uba5, CG4440, BEAF-32, CG14408, CG14965, sbb, rod, E23, lncRNA:CR45582, CG4115, stau, sens, Pka-C3, nudC, CG14220, CR45716, RpS19a,
Atg8a, mir-8, Fatp3, Smox, CG14883, CR18217, GramD1B, CG14312, Sec63, CG13775, CG3744, Ggamma1, mas, unk, CG4230, Mec2, CG4820, Traf4, twr, lncRNA:CR43995, CG8172, CG32452, GatB, Sox102F, snoRNA:Me28S-A774b,
CG6878, CG17292, Ntf-2, adp, fra, snRNA:U4:38AB, Prosap, Cmpk, sncRNA:641, Nph, mud, bowl, lncRNA:CR46095, Fsn, CG32182, mir-34, CG8944, CG11699, asRNA:CR45028, Pif1A, mir-9374, CG33463, CG1354, lama, lncRNA:CR44392,
Gbp1, CSN3, kirre, asRNA:CR44996, tRNA:Leu-CAG-1-4, CG42238, Hipk, Drep1, Hel25E, c11.1, mir-308, spz5, lncRNA:CR43436, Sirt1, CG12024, tRNA:Lys-CTT-1-5, tyf, CG31806, CG15814, mRpL35, Sfmbt, CG9067, Oseg1, tRNA:Ala-TGC-2-1, CG10731,
lncRNA:CR44740, Pgi, CG15027, CG34269, lncRNA:CR45530, VhaPPA1-1, Esyt2, didum, al, CG1888, CG14882, CycE, CG13300, baz, Ama, pxb, mir-282, FBgn0033356, ced-6, Rab39, lncRNA:CR43899, conv, hop, CG18518, shf,
CG17746, mRpL48, RpL34b, lncRNA:CR46035, EMC1, CG17834, atms, CG11050, mIF2, Mcm10, dom, CG7655, CG42637, asRNA:CR44093, CG15528, Oatp74D, Dnz1, CG11882, CG8152, M7BP, CG3430, tRNA:Gly-GCC-1-1, MsrA, Mi-2, sob,
Reg-2, oxt, Trm7-32, CG43407, CG13760, AP-1mu, lncRNA:CR44513, Sas-4, Sox21b, Ripalpha, INPP5E, CG34170, Got2, UGP, spdi, lncRNA:CR45564, TfIIA-S, Mgat2, CG8960, bif, CG16812, Rpt3, CG31809, Prp38, lncRNA:CR45973,
arr, Pu, RpL19, FBgn0086044, magu, CG7692, Pkn, SCAP, CG14414, brwl, lncRNA:CR44068, Mcm5, CG43229, NimC1, CG3358, BomT2, CG44194, CG10962, mRpS30, Glyp

Factor: lark
